# DNA synthesis involved in DNA repair

Organism: Homo sapiens
Source: miEAA, miRPathDB GO Biological process mature

microRNAs (2):
hsa-miR-193b-3p, hsa-miR-138-5p
